GO term: serine hydrolase activity
Species: Drosophila melanogaster
Database: Gene Ontology annotations
Description: Catalysis of the hydrolysis of a substrate by a catalytic mechanism that involves a catalytic triad consisting of a serine nucleophile that is activated by a proton relay involving an acidic residue (e.g. aspartate or glutamate) and a basic residue (usually histidine).
Identifier: GO:0017171
Parent terms: is a hydrolase activity
Child terms with annotated genes: serine-type peptidase activity (237)
Aspect: molecular function
Evidence codes: HDA high-throughput direct assay; IBA biological aspect of ancestor

Genes annotated directly (136):
- Nup98-96 (Nucleoporin 98-96kD): enables, HDA PMID:33827210
- CG5412 (uncharacterized protein): enables, HDA PMID:33827210
- alphaTry (alphaTrypsin): enables, HDA PMID:33827210
- alpha-Est7 (alpha-Esterase-7): enables, HDA PMID:33827210
- kraken (kraken): enables, HDA PMID:33827210
- Est-Q (Esterase Q): enables, HDA PMID:33827210
- CG3734 (uncharacterized protein): enables, HDA PMID:33827210
- regucalcin (regucalcin): enables, HDA PMID:33827210
- CG34447 (uncharacterized protein): enables, HDA PMID:33827210
- CG17475 (uncharacterized protein): enables, HDA PMID:33827210
- l(2)k09913 (lethal (2) k09913): enables, HDA PMID:33827210
- CG3739 (uncharacterized protein): enables, HDA PMID:33827210
- CG18858 (uncharacterized protein): enables, HDA PMID:33827210
- CG32483 (uncharacterized protein): enables, HDA PMID:33827210
- MP1 (Melanization Protease 1): enables, HDA PMID:33827210
- Est17: enables, HDA PMID:33827210
- CG4053 (uncharacterized protein): enables, HDA PMID:33827210
- CG10469 (uncharacterized protein): enables, HDA PMID:33827210
- amon (amontillado): enables, HDA PMID:33827210
- puml (pummelig): enables, HDA PMID:33827210
- CG2200 (uncharacterized protein): enables, HDA PMID:33827210
- CG18258 (uncharacterized protein): enables, HDA PMID:33827210
- CG3355 (uncharacterized protein): enables, HDA PMID:33827210
- Jon99Fii (Jonah 99Fii): enables, HDA PMID:33827210
- Jon66Cii (Jonah 66Cii): enables, HDA PMID:33827210
- TppII (Tripeptidyl-peptidase II): enables, HDA PMID:33827210
- CG9953 (uncharacterized protein): enables, HDA PMID:33827210
- SPE (Spatzle-Processing Enzyme): enables, HDA PMID:33827210
- FASN1 (Fatty acid synthase 1): enables, HDA PMID:33827210
- Lon (Lon protease): enables, HDA PMID:33827210
- CG4914 (uncharacterized protein): enables, HDA PMID:33827210
- Apt1 (Acyl-protein thioesterase 1): enables, HDA PMID:33827210
- Dpp10 (Dipeptidyl peptidase 10): enables, HDA PMID:33827210
- Est-P (Esterase P): enables, HDA PMID:33827210
- epsilonTry (epsilonTrypsin): enables, HDA PMID:33827210
- Ace (Acetylcholine esterase): enables, HDA PMID:33827210
- CG11034 (uncharacterized protein): enables, HDA PMID:33827210
- Jon99Ciii (Jonah 99Ciii): enables, HDA PMID:33827210
- GatA (Glutamyl-tRNA amidotransferase, subunit A): enables, HDA PMID:33827210
- CG2493 (uncharacterized protein): enables, HDA PMID:33827210
- Est-6 (Esterase 6): enables, HDA PMID:33827210
- CG8952 (uncharacterized protein): enables, HDA PMID:33827210
- CG11608 (uncharacterized protein): enables, HDA PMID:33827210
- CG16749 (uncharacterized protein): enables, HDA PMID:33827210
- CG18493 (uncharacterized protein): enables, HDA PMID:33827210
- CG30025 (uncharacterized protein): enables, HDA PMID:33827210
- ClpP (Caseinolytic protease proteolytic subunit): enables, HDA PMID:33827210
- CG1309 (uncharacterized protein): enables, HDA PMID:33827210
- Jheh2 (Juvenile hormone epoxide hydrolase 2): enables, HDA PMID:33827210
- sxe2 (sex-specific enzyme 2): enables, HDA PMID:33827210
- Jon25Bi (Jonah 25Bi): enables, HDA PMID:33827210
- CG18179 (uncharacterized protein): enables, HDA PMID:33827210
- alpha-Est5 (alpha-Esterase-5): enables, HDA PMID:33827210
- smp-30 (Senescence marker protein-30): enables, HDA PMID:33827210
- CG6295 (uncharacterized protein): enables, HDA PMID:33827210
- Jheh1 (Juvenile hormone epoxide hydrolase 1): enables, HDA PMID:33827210
- Send1 (Spermathecal endopeptidase 1): enables, HDA PMID:33827210
- sturkopf (sturkopf): enables, HDA PMID:33827210
- CG17477 (uncharacterized protein): enables, HDA PMID:33827210
- CG18180 (uncharacterized protein): enables, HDA PMID:33827210
- CG31872 (uncharacterized protein): enables, HDA PMID:33827210
- Jon74E (Jonah 74E): enables, HDA PMID:33827210
- CG7632 (uncharacterized protein): enables, HDA PMID:33827210
- alpha-Est3 (alpha-Esterase-3): enables, HDA PMID:33827210
- CG31821 (uncharacterized protein): enables, HDA PMID:33827210
- CG8329 (uncharacterized protein): enables, HDA PMID:33827210
- Jon65Aiii (Jonah 65Aiii): enables, HDA PMID:33827210
- CG5707 (uncharacterized protein): enables, HDA PMID:33827210
- CG10587 (uncharacterized protein): enables, HDA PMID:33827210
- CG6567 (uncharacterized protein): enables, HDA PMID:33827210
- CG11912 (uncharacterized protein): enables, HDA PMID:33827210
- Yp2 (Yolk protein 2): enables, HDA PMID:33827210
- Sems (Seminase): enables, HDA PMID:33827210
- Jon25Bii (Jonah 25Bii): enables, HDA PMID:33827210
- PAPLA1 (Phosphatidic Acid Phospholipase A1): enables, HDA PMID:33827210
- Jon99Ci (Jonah 99Ci): enables, HDA PMID:33827210
- CG4757 (uncharacterized protein): enables, HDA PMID:33827210
- CG13282 (uncharacterized protein): enables, HDA PMID:33827210
- iotaTry (iotaTrypsin): enables, HDA PMID:33827210
- Jon65Ai (Jonah 65Ai): enables, HDA PMID:33827210
- alpha-Est10 (alpha-Esterase-10): enables, HDA PMID:33827210
- Ppt1 (Palmitoyl-protein thioesterase 1): enables, HDA PMID:33827210
- CG11911 (uncharacterized protein): enables, HDA PMID:33827210
- CG18735 (uncharacterized protein): enables, HDA PMID:33827210
- CG10038 (uncharacterized protein): enables, HDA PMID:33827210
- CG4572 (uncharacterized protein): enables, HDA PMID:33827210
- CG31683 (uncharacterized protein): enables, HDA PMID:33827210
- Jon25Biii (Jonah 25Biii): enables, HDA PMID:33827210
- CG31265 (uncharacterized protein): enables, HDA PMID:33827210
- hiro (highroad): enables, HDA PMID:33827210
- CG2059 (uncharacterized protein): enables, HDA PMID:33827210
- CG11037 (uncharacterized protein): enables, HDA PMID:33827210
- CG5377 (uncharacterized protein): enables, HDA PMID:33827210; IBA
- CG9676 (uncharacterized protein): enables, HDA PMID:33827210
- CG17097 (uncharacterized protein): enables, HDA PMID:33827210
- etaTry (etaTrypsin): enables, HDA PMID:33827210
- CG9372 (uncharacterized protein): enables, HDA PMID:33827210
- Jheh3 (Juvenile hormone epoxide hydrolase 3): enables, HDA PMID:33827210
- Jon99Fi (Jonah 99Fi): enables, HDA PMID:33827210
- CG5162 (uncharacterized protein): enables, HDA PMID:33827210
- HtrA2 (HTRA2-related serine protease): enables, HDA PMID:33827210
- gas (gasoline): enables, HDA PMID:33827210
- FASN2 (Fatty acid synthase 2): enables, HDA PMID:33827210
- CG17192 (uncharacterized protein): enables, HDA PMID:33827210
- CG18301 (uncharacterized protein): enables, HDA PMID:33827210
- MESK2 (Misexpression suppressor of KSR 2): enables, HDA PMID:33827210
- CG33096 (uncharacterized protein): enables, HDA PMID:33827210
- CG3841 (uncharacterized protein): enables, HDA PMID:33827210
- ome (omega): enables, HDA PMID:33827210
- Jhedup (Juvenile hormone esterase duplication): enables, HDA PMID:33827210
- Jon65Aiv (Jonah 65Aiv): enables, HDA PMID:33827210
- Ser7 (Ser7): enables, HDA PMID:33827210
- alpha-Est1 (alpha-Esterase-1): enables, HDA PMID:33827210
- Yp3 (Yolk protein 3): enables, HDA PMID:33827210
- CG10472 (uncharacterized protein): enables, HDA PMID:33827210
- CG4390 (uncharacterized protein): enables, HDA PMID:33827210
- CG31681 (uncharacterized protein): enables, HDA PMID:33827210
- CG2528 (uncharacterized protein): enables, HDA PMID:33827210
- CG11309 (uncharacterized protein): enables, HDA PMID:33827210
- twr (twisted bristles roughened eye): enables, HDA PMID:33827210
- thetaTry (thetaTrypsin): enables, HDA PMID:33827210
- iPLA2-VIA (calcium-independent phospholipase A2 VIA): enables, HDA PMID:33827210
- Jon99Cii (Jonah 99Cii): enables, HDA PMID:33827210
- CG17571 (uncharacterized protein): enables, HDA PMID:33827210
- yip7 (yippee interacting protein 7): enables, HDA PMID:33827210
- betaTry (betaTrypsin): enables, HDA PMID:33827210
- grass (Gram-positive Specific Serine protease): enables, HDA PMID:33827210
- Lip4 (Lipase 4): enables, HDA PMID:33827210
- Np (Notopleural): enables, HDA PMID:33827210
- Yp1 (Yolk protein 1): enables, HDA PMID:33827210
- CG10041 (uncharacterized protein): enables, HDA PMID:33827210
- CG5355 (uncharacterized protein): enables, HDA PMID:33827210
- zetaTry (zetaTrypsin): enables, HDA PMID:33827210
- clt (cricklet): enables, HDA PMID:33827210
- CG5068 (uncharacterized protein): enables, HDA PMID:33827210
- CG10477 (uncharacterized protein): enables, HDA PMID:33827210

Further genes annotated to more specific terms (163):
snk, CG14227, CG33160, Fur1, CG9737, CG9240, CG31823, CG33225, CG7542, CG30414, CG18420, CG11664, CG10663, CG30283, CG16998, S1P, CG5255, Hayan, gd, CG30187, flz, CG33159, Fur2, rho-6, CG32374,
Jon66Ci, CG17684, rho-7, Try29F, CG32808, Sp7, CG11192, Sp212, CG17572, Jon44E, Send2, CG5246, teq, ru, CG43110, CG33458, CG12256, CG30098, otu, lambdaTry, CG3700, CG32755, CG43335, psh, CG12951,
CG3916, CG14760, CG34290, Phae1, CG10232, CG3650, stet, CG11110, CG13430, CG7829, CG3251, CG32269, CG43742, CG30286, CG14780, CG11529, gammaTry, CG8172, CG32277, CG17404, CG30087, rho, CG1304, CG13744, Jon65Aii,
CG8870, CG32260, CG9631, tpr, CG4613, CG11626, CG32523, CG18754, CG4927, CG16710, CG1773, ndl, CG3795, CG34458, CG17239, CG10405, CG30031, ea, CG34409, Erasp, CG31954, CG3589, CG30091, CG30287, CG33226,
Sb, CG11313, CG6592, CG6041, CG43336, CG1299, CG14642, CG31326, spirit, CG6048, CG3744, CG8299, CG11668, Phae2, CG31219, CG31200, CG11841, CG3505, CG11843, CG4815, CG32376, CG31220, l(2)k05911, CG10764, CG33462,
CG5909, CG9294, Corin, CG7432, CG32271, CG32270, CG9733, CG33460, Ser8, CG30288, CG31269, CG30083, CG11836, CG30082, CG6462, modSP, CG14892, Ser12, CG33461, CG6865, CG7142, CG30371, Ser6, CG8170, CG9649,
CG13318, CG17234, CG30002, CG12133, CG30289, CG30088, rho-4, CG18636, CG30375, CG11670, CG33459, deltaTry, CG11842
